voltage-gated proton channel activity
Xenopus laevis, Gene Ontology annotations

Enables the transmembrane transfer of a proton by a voltage-gated channel. A voltage-gated channel is a channel whose open state is dependent on the voltage across the membrane in which it is embedded.

Identifier: GO:0030171
Synonyms: voltage gated proton channel activity; voltage-dependent proton channel activity
Parent terms: is a proton channel activity; is a voltage-gated monoatomic cation channel activity
Aspect: molecular function
Evidence codes: IEA electronic annotation; ISS sequence or structural similarity

Genes annotated directly (2):
- hvcn1.L (hydrogen voltage gated channel 1 L homeolog): enables, IEA; ISS
- hvcn1.S (hydrogen voltage gated channel 1 S homeolog): enables, IEA
